Set: ATC Code M03C
Species: Homo sapiens
Database: Enrichr library MAGMA Drugs and Diseases
Set type: genes mapped to variants associated with a trait
Resource: https://github.com/nybell/drugsets/tree/main/DATA/GENESETS

Genes (9):
CYP1A2, CYP2C19, CYP2C9, CYP2D6, CYP3A4, MAPT, RYR1, RYR2, RYR3
